Organism: Homo sapiens
Source: Harmonizome dataset HPO Gene-Disease Associations
Set type: phenotype
Association: gene-phenotype associations by mapping disease genes to disease phenotypes
Measurement: association by data aggregation

Genes (14):
ANTXR2, APOB, ASAH1, ATP2A2, CYP27A1, EPHX2, LDLR, LPL, MMP2, NME1, OCRL, TSC1, TSC2, TTPA

Set: skin nodule
Morphologically similar to a papule, but greater than either 10mm in both width and depth, and most frequently centered in the dermis or subcutaneous fat. (Human Phenotype Ontology, HP_0200036)
Link: http://compbio.charite.de/hpoweb/showterm?id=HP:0200036
